Organism: Mus musculus
Source: miEAA, miRTarBase mature

microRNAs (2):
- mmu-miR-362-5p
- mmu-miR-758-3p

microRNA set: Rgs5
